# spastic quadriplegic cerebral palsy

Organism: Homo sapiens
Source: Alliance of Genome Resources disease annotations
Evidence codes: IAGP association of genotype and phenotype

A spastic cerebral palsy that is characterized by non-progressive, variable spastic quadriparesis in multiple members of a family, in the absence of additional factors complicating pregnancy or birth, affecting all four limbs, and with difficulty with walking and talking.

Associated genes (2):
- HPDL (4-hydroxyphenylpyruvate dioxygenase like): implicated, IAGP
- WDR45B (WD repeat domain 45B): implicated, IAGP

Further genes annotated to more specific terms (10):
ADD1, ADD2, ADD3, AP4B1, AP4E1, AP4M1, AP4S1, KANK1, SEC31A, SEC31B

Identifier: DOID:10970
Synonyms: inherited congenital spastic quadriplegia; inherited congenital spastic tetraplegia; quadriplegic infantile cerebral palsy; spastic quadriplegia; tetraplegic infantile cerebral palsy
Parent terms: is a spastic cerebral palsy
Child terms with annotated genes: Halperin-Birk syndrome (2); spastic quadriplegic cerebral palsy 2 (1); spastic quadriplegic cerebral palsy 3 (3); hereditary spastic paraplegia 47 (1); hereditary spastic paraplegia 50 (1); hereditary spastic paraplegia 51 (1); hereditary spastic paraplegia 52 (1)
